Transcription factor: ZNF232 (zinc finger protein 232)
Species: Homo sapiens
Database: ChEA3 tissue library, liver
Content: genes co-expressed with the factor in samples of this tissue

Co-expressed genes (300):
ERVMER34-1, RP11-81A22.5, NSFL1C, POLR1H, EXO5, EMG1, GPS2, VMA12, OVCA2, GPN1, CHMP4A, KCNE2, RIOX1, ZNF174, RP11-392E22.5, PSMD7, TMED6, RP11-551L14.8, FER1L5, CWC15, LA16C-306E5.2, MRPS6, GABARAP, ZNF32, EOLA2,
RNF2P1, GLUD1P3, RP11-23J9.6, MED27, METTL17, MLEC, CCNQ, RCN1, RP11-496H1.1, OAZ3, WASHC2EP, CATSPERZ, RAB40A, NKX6-2, SMURF2P1, CCL27, THAP3, SERGEF, GS1-259H13.13, MBLAC1, NOL12, RPL13AP7, INHCAP, ADAD2, PRIM2,
RP11-96L14.7, RP11-43F13.1, MYLK4, ATG101, TSTD3P, MATN1, NCOR1P1, AGAP14P, WDR77, FAM238B, STRIP1, CENPBD1P, MRPL36, SYNJ2BP-COX16, RP11-303G3.6, PYY2, C1QTNF9B, RP11-795F19.5, UCHL3, RP11-403F21.4, ZDHHC4, FAM86EP, TIMM9, RP11-212P7.1, XKR7,
AC018804.6, RP1-302G2.5, INTS12, LRRC74BNL, ZNF883, GJA9, FAM238A, RP11-434D12.1, RP13-512J5.1, SRP54-AS1, ERICH2, API5P2, RP11-74C1.2, ADRB3, BMS1P7, MED4, AC092835.2, PPP1R2, CD101, CHRNB2, ZNRF2P2, FBXL22, HNRNPCP2, AC213203.1, EEF1DP2,
CTD-2666L21.1, C3orf80, RP11-834C11.7, ALX3, SLC30A5, RPL13AP25, ZSCAN32, ENPP7P4, GLUD1P6, CTD-2207L17.1, PCBP2, WASHC2FP, AC023908.1, PCBP2P1, CTC-250P20.2, RPL23AP52, RP11-369J21.13, EIF2B4, RP11-343C2.7, MED8, TBC1D26, RP11-236F9.2, AC092798.2, FBP2, SPNS1,
LINC00674, AC007228.8, PIK3R6, CSNK2A3, ABHD16A, RP11-111F5.5, ST13P5, AC007389.1, ZP3RP, RP11-885B4.2, MUC22, OR6U2P, CTD-2547E10.6, FXYD6-FXYD2, HCG22, AC005779.2, SRA1, FGF10, RP11-84A14.6, AC243587.1, HMGN2P5, RP4-665N4.4, AGAP10P, PSMB3P2, DYNLRB2,
ATE1OSP, DCP1A, XX-FW81066F1.2, SPTLC1P1, SAA2-SAA4, RP11-214K3.25, RP11-605P22.1, RP11-55J15.2, CENPN, IFITM4P, RP11-274B21.13, RP11-104G3.2, RP11-402G3.3, RXYLT1, NUS1P2, RP11-475I24.9, MIPEPP3, SCGB1A1, RP11-25H11.1, PPP1R2P2, VPS11, CFAP99, TEX12, AC129778.2, VDAC1P8,
MNAT1, LRTM3, FAM25A, RP11-407P15.1, HLA-DPA3, CCDC179, GFER, RP11-128B16.5, CA5B, C10orf143, LRRC77P, KIZ, BMS1, C5orf67, RP11-23J9.7, HSFY2, RP13-210D15.4, SPINK7, RP11-15H20.8, ESRRAP2, RP11-403I13.4, RP11-98L12.2, RP11-100G15.12, RPL23AP51, FAM25BP,
BMS1P21, C16orf46, RP11-342A23.1, RPS21P4, GS1-124K5.8, AC009120.3, RP3-454G6.2, RP11-1221G12.2, ZNF705EP, RP11-403I13.9, RP11-15B24.3, RPL23AP34, GCSHP3, RP5-937E21.8, MED28P7, PDZK1P1, TSSK1B, OR8T1P, AP002884.2, SLC5A2, RAB28P5, MRPL35P3, CALML3, CTD-2285G11.1, SUGT1P2,
PTCHD3P1, ULK4P2, SPDYE18, RP11-157L3.6, ADIPOQ, OR2A1, CLDN34, MT1DP, RP11-643G16.4, RP11-27I1.4, BP-2171C21.2, RP11-17M15.2, RP11-52B19.10, ENPP7P7, IDI2, PSPC1P1, ANKRD20A17P, AC005255.3, PGA5, RP11-6B6.3, RP11-382B18.5, RP11-77K12.5, RP11-6L6.2, AC073135.8, CICP6,
RP4-614O4.11, CLCA4, RP11-478C6.2, PDE4DIPP4, RP11-343C2.9, RPSAP41, PGBD4P3, MT1CP, RP11-763B22.3, UBE2L2, RP11-453E17.3, AC018735.1, H3-7, RP11-508N22.9, PMM2, RP11-848P1.9, RPL13P6, SCAMP1, UBXN8, ST3GAL1P1, RP11-73B2.6, ZNF286B, ZNF705A, AC108938.5, RP11-848G14.2,
DUXAP8, GPR79P, RP11-505K9.4, ENPP7P1, RP11-10G12.2, RCN1P2, RP11-346J10.2, HMGN2P38, RP11-113C12.4, LINC02881, SLC6A21P, SUGT1P3, RP11-727A23.1, FADS2B, LMAN1L, PKD1L3, ZNF969P, GHRL, PARG, NUP210P3, GLUD1P2, RPS10P2, DEFB109D, CTC-312O10.2, ZNF512
